Organism: Caenorhabditis elegans
Source: Gene Ontology annotations
Aspect: biological process
Evidence codes: IEP expression pattern

Genes annotated directly (1):
- cht-1 (putative endochitinase): involved in, IEP PMID:21731485

Further genes annotated to more specific terms (29):
- abl-1 (F-actin binding domain-containing protein;Tyrosine-protein kinase;Tyrosine-protein kinase abl-1)
- bli-3 (Dual oxidase 1)
- cnc-1 (CaeNaCin (Caenorhabditis bacteriocin))
- cnc-11 (CaeNaCin (Caenorhabditis bacteriocin))
- cnc-2 (CaeNaCin (Caenorhabditis bacteriocin))
- cnc-4 (CaeNaCin (Caenorhabditis bacteriocin))
- cnc-5 (CaeNaCin (Caenorhabditis bacteriocin))
- cnc-6 (CaeNaCin (Caenorhabditis bacteriocin))
- daf-4 (Cell surface receptor daf-4;Serine/threonine-protein kinase receptor;receptor protein serine/threonine kinase)
- dbl-1 (Protein dbl-1)
- dcar-1 (G-protein coupled receptors family 1 profile domain-containing protein)
- gpa-12 (Guanine nucleotide-binding protein alpha-12 subunit)
- lys-7 (Lysozyme-like protein 7)
- nipi-3 (Protein nipi-3)
- nipi-4 (Protein nipi-4)
- nlp-29 (QWGYGGY-amide)
- nlp-31 (QWGYGGY-amide)
- nlp-33 (Neuropeptide-like protein 33)
- nsy-1 (Mitogen-activated protein kinase kinase kinase nsy-1;mitogen-activated protein kinase kinase kinase)
- pkc-3 (Protein kinase C-like 3)
- pmk-1 (Mitogen-activated protein kinase pmk-1)
- rack-1 (Small ribosomal subunit protein RACK1)
- rga-6 (Rho-GAP domain-containing protein)
- sek-1 (Dual specificity mitogen-activated protein kinase kinase sek-1)
- sma-3 (Dwarfin sma-3)
- sma-6 (Serine/threonine-protein kinase receptor sma-6)
- sta-2 (Signal transducer and activator of transcription b)
- tir-1 (ADP-ribosyl cyclase/cyclic ADP-ribose hydrolase;NAD(+) hydrolase tir-1;Sterile alpha and TIR motif-containing protein 1)
- tpa-1 (Protein kinase C-like 1)

GO term: response to fungus
Any process that results in a change in state or activity of a cell or an organism (in terms of movement, secretion, enzyme production, gene expression, etc.) as a result of a stimulus from a fungus.
Identifier: GO:0009620
Synonyms: response to fungi
Parent terms: is a response to other organism
Child terms with annotated genes: defense response to fungus (29)
